Organism: Homo sapiens
Source: TFLink, small- and large-scale evidence

Targets (27):
- ALDH1A2 (aldehyde dehydrogenase 1 family member A2)
- ATXN7L1 (ataxin 7 like 1)
- BRWD1 (bromodomain and WD repeat domain containing 1)
- CASC3 (CASC3 exon junction complex subunit)
- CCBE1 (collagen and calcium binding EGF domains 1)
- CCT6B (chaperonin containing TCP1 subunit 6B)
- CDC42EP4 (CDC42 effector protein 4)
- FCHSD2 (FCH and double SH3 domains 2)
- G0S2 (G0/G1 switch 2)
- GBA1 (glucosylceramidase beta 1)
- HOXA9 (homeobox A9)
- HOXB3 (homeobox B3)
- INSM1 (INSM transcriptional repressor 1)
- KIAA0319 (KIAA0319)
- KRT13 (keratin 13)
- LAMP1 (lysosome associated membrane protein 1)
- NEUROG2 (neurogenin 2)
- NEUROG3 (neurogenin 3)
- PAXBP1 (PAX3 and PAX7 binding protein 1)
- PRDM6 (PR/SET domain 6)
- RFTN1 (raftlin, lipid raft linker 1)
- SLC15A1 (solute carrier family 15 member 1)
- STAT6 (signal transducer and activator of transcription 6)
- TSC22D4 (TSC22 domain family member 4)
- TSHZ2 (teashirt zinc finger homeobox 2)
- ZNF217 (zinc finger protein 217)
- ZNF674 (zinc finger protein 674)

Transcription factor: ZNF488 (zinc finger protein 488)
